GUCA1B (Homo sapiens): relations recorded in curated interaction databases

GUCA1B interacts with C1RL (BioGRID) [PMID 33961781]; CTBP1 (BioGRID) [PMID 36688959]; GBA1 (BioGRID) [PMID 33961781]; GUCY2D (HPRD) [PMID 9931003]; GUCY2F (HPRD) [PMID 9698373]; LYPLA1 (BioGRID) [PMID 33961781]; OTX2 (IntAct/BioGRID) [PMID 32296183]; SCARB2 (BioGRID) [PMID 33961781]; SRC (BioGRID) [PMID 33961781]; YWHAE (BioGRID) [PMID 33961781].